antimicrobial humoral response
Canis lupus familiaris, Gene Ontology annotations

An immune response against microbes mediated through a body fluid. Examples of this process are seen in the antimicrobial humoral response of Drosophila melanogaster and Mus musculus.

Identifier: GO:0019730
Parent terms: is a humoral immune response; is a defense response to symbiont
Child terms with annotated genes: antibacterial humoral response (41); antifungal humoral response (3); antimicrobial humoral immune response mediated by antimicrobial peptide (51)
Aspect: biological process
Evidence codes: IEA electronic annotation

Genes annotated directly (3):
- COLEC11 (collectin subfamily member 11): involved in, IEA
- F2RL1 (F2R like trypsin receptor 1): involved in, IEA
- LOC485559 (cystatin 9 (testatin)): involved in, IEA

Further genes annotated to more specific terms (81):
A0A8I3N4P7, A0A8I3N9D9, A0A8I3NGE8, A0A8I3NRC4, A0A8I3NV88, A0A8I3NWA6, A0A8I3P2N6, A0A8I3P2V1, A0A8I3PJN5, A0A8I3PS44, A0A8I3PWM3, A0A8I3RYT8, A0A8I3S934, BPIFA1, CAMP, CCL1, CCL13, CCL14, CCL16, CCL19, CCL2, CCL21, CCL22, CCL23, CCL24,
CCL25, CCL26, CCL28, CCL3, CCL4, CCL5, CCL7, CCL8, CTSG, CX3CL1, CXCL13, CXCL8, DAO, EPX, F2, FAU, FGB, GALP, GNLY, H2BC15, H2BC21, H2BC26, H2BC3, HRG, IGHM,
IL36RN, JCHAIN, LEAP2, LOC102151692, LOC106557449, LOC119877130, LOC119877882, LOC477072, LOC480601, LPO, LTF, P01874, PGLYRP1, PI3, PLA2G1B, PPBP, PXDN, PXDNL, RARRES2, RNASE4, S100A12, S100A9, SLPI, SPAG11B, SPAG11E,
TSLP, WFDC10A, WFDC13, WFDC2, WFDC3, WFDC5
